microRNA set: LRRC28
Species: Homo sapiens
Database: miEAA, NPInter precursor

microRNAs (3):
- hsa-mir-196a-2
- hsa-mir-32
- hsa-mir-98
